GO term: zinc ion transmembrane transporter activity
Species: Danio rerio
Database: Gene Ontology annotations
Description: Enables the transfer of zinc (Zn) ions from one side of a membrane to the other.
Identifier: GO:0005385
Parent terms: is a transition metal ion transmembrane transporter activity
Child terms with annotated genes: zinc efflux transmembrane transporter activity (1); zinc:proton antiporter activity (2)
Aspect: molecular function
Evidence codes: IBA biological aspect of ancestor; IDA direct assay; IEA electronic annotation; IMP mutant phenotype; ISS sequence or structural similarity; NAS non-traceable author statement

Genes annotated directly (22):
- slc30a10 (solute carrier family 30 member 10): enables, IBA
- slc30a1a (solute carrier family 30 member 1a): enables, IBA; ISS PMID:16500426
- slc30a1b (solute carrier family 30 member 1b): enables, IBA
- slc30a2 (solute carrier family 30 member 2): enables, IBA; ISS PMID:16500426
- slc30a4 (solute carrier family 30 member 4): enables, IBA; IEA; ISS PMID:16500426
- slc30a5 (solute carrier family 30 member 5): enables, IEA; IBA; ISS PMID:16500426
- slc30a6 (solute carrier family 30 member 6): enables, IEA; ISS PMID:16500426
- slc30a7 (solute carrier family 30 member 7): enables, IEA; ISS; IBA; ISS PMID:16500426
- slc30a8 (solute carrier family 30 member 8): enables, ISS PMID:16500426
- slc30a9 (solute carrier family 30 member 9): enables, ISS; ISS PMID:16500426
- slc39a1 (solute carrier family 39 member 1): enables, IBA; ISS PMID:16500426
- slc39a10 (solute carrier family 39 member 10): enables, IDA PMID:18477665; IBA; ISS PMID:16500426
- slc39a11 (solute carrier family 39, member 11): enables, ISS PMID:16500426
- slc39a13 (solute carrier family 39 member 13): enables, ISS; IBA; ISS PMID:16500426
- slc39a14 (solute carrier family 39 member 14): enables, ISS; IBA; ISS PMID:16500426
- slc39a3 (solute carrier family 39 member 3): enables, ISS PMID:16500426
- slc39a4 (solute carrier family 39 member 4): enables, ISS PMID:16500426
- slc39a5 (solute carrier family 39 member 5): enables, IBA
- slc39a6 (solute carrier family 39 member 6): enables, NAS PMID:15129296; IMP PMID:30851936; ISS; IBA; 1 more
- slc39a7 (solute carrier family 39 member 7): enables, ISS; IBA; ISS PMID:16500426
- slc39a8 (solute carrier family 39 member 8): enables, IBA; ISS PMID:16500426
- slc39a9 (solute carrier family 39 member 9): enables, ISS; ISS PMID:16500426
